Organism: Homo sapiens
Source: Harmonizome dataset GO Biological Process Annotations 2025
Set type: biological process
Association: gene-biological process associations from curated gene annotations
Measurement: association by literature curation

Genes (12):
- DERA (deoxyribose-phosphate aldolase)
- H6PD (hexose-6-phosphate dehydrogenase/glucose 1-dehydrogenase)
- PGLS (6-phosphogluconolactonase)
- PHGDH (phosphoglycerate dehydrogenase)
- RBKS (ribokinase)
- RPE (ribulose-5-phosphate-3-epimerase)
- RPEL1 (ribulose-5-phosphate-3-epimerase like 1)
- RPIA (ribose 5-phosphate isomerase A)
- SHPK (sedoheptulokinase)
- TALDO1 (transaldolase 1)
- TKT (transketolase)
- UBL4A (ubiquitin like 4A)

Gene set: pentose-phosphate shunt
The process in which glucose is oxidized, coupled to NADPH synthesis. Glucose 6-P is oxidized with the formation of carbon dioxide (CO2), ribulose 5-phosphate and reduced NADP; ribulose 5-P then enters a series of reactions interconverting sugar phosphates. The pentose phosphate pathway is a major source of reducing equivalents for biosynthesis reactions and is also important for the conversion of hexoses to pentoses. (Gene Ontology, GO_0006098)
Link: http://amigo.geneontology.org/amigo/term/GO:0006098
